# ADP binding

Organism: Nakaseomyces glabratus CBS 138
Source: Gene Ontology annotations
Aspect: molecular function
Evidence codes: IEA electronic annotation

Binding to ADP, adenosine 5'-diphosphate.

Genes annotated directly (2):
- ATP2 (F1F0 ATP synthase subunit beta): enables, IEA
- CAGL0F07315g: enables, IEA

Identifier: GO:0043531
Synonyms: adenosine 5'-diphosphate binding; adenosine diphosphate binding
Parent terms: is a adenyl ribonucleotide binding; is a anion binding
